Organism: Homo sapiens
Source: Harmonizome dataset CTD Gene-Chemical Interactions
Set type: chemical
Association: gene-chemical associations by manual literature curation
Measurement: association by literature curation

Genes (16):
IL6, JUN, MAPK8, IL18, CASP1, IL12B, IL12RB2, TLR4, IL4, IFNG, IL1B, PPARA, IL10, TLR2, TNF, MPO

Gene list: Picryl Chloride
Link: http://ctdbase.org/detail.go?type=chem&acc=D010853
